Organism: Schizosaccharomyces pombe
Source: Gene Ontology annotations
Aspect: molecular function
Evidence codes: IEA electronic annotation; ISO sequence orthology

Genes annotated directly (1):
- lys9: enables, IEA; ISO

GO term: saccharopine dehydrogenase (NADP+, L-glutamate-forming) activity
Catalysis of the reaction: L-saccharopine + H2O + NADP+ = L-allysine + L-glutamate + H+ + NADPH.
Identifier: GO:0004755
Parent terms: is a saccharopine dehydrogenase activity
